Organism: Homo sapiens
Source: Human Protein Atlas

Genes (254):
- NMUR2: (cancer enhanced, 4.5 nTPM)
- CDH17: (group enriched, 75.7 nTPM)
- C2CD4A (C2 calcium dependent domain containing 4A): (cancer enhanced, 3.5 nTPM)
- CCK: (group enriched, 52.1 nTPM)
- COMP: (group enriched, 4.2 nTPM)
- ERN2: (group enriched, 16.2 nTPM)
- ITLN1: (cancer enhanced, 1.8 nTPM)
- RHOXF2B: (group enriched, 17.4 nTPM)
- VSIG2: (cancer enhanced, 19.0 nTPM)
- CRP: (cancer enhanced, 1.1 nTPM)
- IHH: (cancer enhanced, 11.1 nTPM)
- PKD2L1: (cancer enhanced, 2.2 nTPM)
- TRIM54: (cancer enhanced, 2.5 nTPM)
- MYO1A: (cancer enhanced, 10.3 nTPM)
- PIWIL1: (group enriched, 2.1 nTPM)
- DMRTB1: (cancer enriched, 6.4 nTPM)
- SSTR5: (cancer enhanced, 5.6 nTPM)
- FGF19: (cancer enhanced, 26.0 nTPM)
- OXT: (cancer enriched, 1.5 nTPM)
- IYD: (cancer enhanced, 2.2 nTPM)
- GPR35: (cancer enhanced, 38.3 nTPM)
- ALPP: (cancer enhanced, 52.3 nTPM)
- MGAM2: (cancer enhanced, 7.4 nTPM)
- ANXA10: (cancer enhanced, 50.4 nTPM)
- GAST: (group enriched, 9.0 nTPM)
- GATA5: (cancer enhanced, 2.8 nTPM)
- SLC39A5: (group enriched, 12.0 nTPM)
- NR0B2: (cancer enhanced, 11.0 nTPM)
- LOC128125814: (cancer enhanced, 4.7 nTPM)
- AXIN2: (cancer enhanced, 86.5 nTPM)
- CLRN3 (clarin 3): (group enriched, 20.8 nTPM)
- TBX4: (cancer enriched, 4.6 nTPM)
- FUT2: (cancer enhanced, 18.6 nTPM)
- MET: (cancer enhanced, 289.3 nTPM)
- MYO15B: (cancer enhanced, 16.9 nTPM)
- NKD1: (cancer enhanced, 21.0 nTPM)
- ATOH1: (group enriched, 1.0 nTPM)
- SFRP4: (cancer enhanced, 17.3 nTPM)
- DEFA5: (cancer enriched, 121.3 nTPM)
- NOXO1: (group enriched, 7.6 nTPM)
- CAPN9: (cancer enhanced, 4.2 nTPM)
- AGR2 (anterior gradient 2, protein disulphide isomerase family member): (cancer enhanced, 837.5 nTPM)
- RFX6 (regulatory factor X6): (cancer enhanced, 1.7 nTPM)
- ALDOB: (cancer enriched, 10.2 nTPM)
- ATP13A4: (cancer enhanced, 1.4 nTPM)
- TNFRSF11A: (cancer enhanced, 9.7 nTPM)
- SDCBP2: (cancer enhanced, 28.9 nTPM)
- SLC28A2: (cancer enriched, 7.6 nTPM)
- DPPA2: (group enriched, 7.2 nTPM)
- SLC1A2 (solute carrier family 1 member 2): (cancer enhanced, 6.4 nTPM)
- SMIM38: (cancer enhanced, 4.2 nTPM)
- TRIM15: (cancer enhanced, 6.5 nTPM)
- STK31: (cancer enhanced, 2.2 nTPM)
- PSG8 (pregnancy specific beta-1-glycoprotein 8): (cancer enhanced, 2.0 nTPM)
- AQP5: (cancer enhanced, 24.2 nTPM)
- SLC9A4: (cancer enhanced, 2.5 nTPM)
- TMEM213 (transmembrane protein 213): (group enriched, 1.2 nTPM)
- FAM3D: (group enriched, 13.6 nTPM)
- DEGS2 (delta 4-desaturase, sphingolipid 2): (cancer enhanced, 11.7 nTPM)
- PDIA2 (protein disulfide isomerase family A member 2): (cancer enhanced, 12.1 nTPM)
- PRAP1: (group enriched, 40.0 nTPM)
- ABCA6 (ATP binding cassette subfamily A member 6): (cancer enhanced, 1.9 nTPM)
- KNG1: (group enriched, 4.6 nTPM)
- AMN: (cancer enhanced, 6.2 nTPM)
- PNLDC1: (cancer enhanced, 1.5 nTPM)
- LMX1A: (cancer enhanced, 1.0 nTPM)
- ATP6V0A4: (cancer enhanced, 9.7 nTPM)
- ALPG: (cancer enhanced, 20.0 nTPM)
- TMEM238L: (group enriched, 3.0 nTPM)
- B3GNT6: (cancer enhanced, 1.3 nTPM)
- BMP10: (group enriched, 9.4 nTPM)
- KLK7: (group enriched, 17.6 nTPM)
- SLC5A1: (group enriched, 2.7 nTPM)
- CYP2C9: (cancer enhanced, 1.6 nTPM)
- TM4SF20: (cancer enhanced, 2.0 nTPM)
- PRR15L: (cancer enhanced, 39.1 nTPM)
- PAGE4 (PAGE family member 4): (group enriched, 15.4 nTPM)
- C9orf152: (cancer enhanced, 17.5 nTPM)
- KCNQ1: (cancer enhanced, 20.3 nTPM)
- TTR: (group enriched, 130.8 nTPM)
- FGFR2: (cancer enhanced, 171.5 nTPM)
- TMEM150B: (cancer enhanced, 4.3 nTPM)
- PGC: (cancer enriched, 347.9 nTPM)
- BHMT (betaine--homocysteine S-methyltransferase): (cancer enhanced, 4.2 nTPM)
- SERPINF2 (serpin family F member 2): (group enriched, 46.8 nTPM)
- NOTUM: (cancer enhanced, 49.8 nTPM)
- BTNL3: (group enriched, 1.0 nTPM)
- AGR3: (group enriched, 151.5 nTPM)
- VIL1: (group enriched, 138.2 nTPM)
- NPC1L1: (group enriched, 9.2 nTPM)
- GCG: (cancer enhanced, 114.8 nTPM)
- CIDEC: (group enriched, 7.0 nTPM)
- NR1H4: (group enriched, 3.8 nTPM)
- MUC13: (cancer enhanced, 65.7 nTPM)
- FCGBP: (cancer enriched, 12.2 nTPM)
- HSD17B2: (cancer enhanced, 31.8 nTPM)
- TRIM50: (group enriched, 1.1 nTPM)
- NTSR1: (cancer enhanced, 13.5 nTPM)
- CHST5: (cancer enhanced, 2.4 nTPM)
- MUC2 (mucin 2, oligomeric mucus/gel-forming): (group enriched, 2.3 nTPM)
- CYP4F12: (cancer enhanced, 5.6 nTPM)
- SLC3A1 (solute carrier family 3 member 1): (cancer enhanced, 15.1 nTPM)
- DAZ2: (cancer enhanced, 3.4 nTPM)
- NKX6-3: (cancer enriched, 6.6 nTPM)
- PIGR: (group enriched, 55.5 nTPM)
- ADAP1: (cancer enhanced, 101.4 nTPM)
- FPR3: (cancer enriched, 6.7 nTPM)
- EPS8L3: (cancer enhanced, 30.1 nTPM)
- CDHR2: (group enriched, 5.9 nTPM)
- HSD3B1 (hydroxy-delta-5-steroid dehydrogenase, 3 beta- and steroid delta-isomerase 1): (cancer enhanced, 12.8 nTPM)
- MYH7B: (cancer enhanced, 5.0 nTPM)
- FABP2: (group enriched, 1.1 nTPM)
- SMIM32 (small integral membrane protein 32): (cancer enhanced, 1.9 nTPM)
- AKR1C4: (group enriched, 1.8 nTPM)
- PPP1R1B: (group enriched, 127.2 nTPM)
- SERPINA1: (cancer enhanced, 303.1 nTPM)
- AKR7A3: (cancer enhanced, 18.9 nTPM)
- SLC15A1: (cancer enhanced, 7.4 nTPM)
- GJB6: (group enriched, 21.1 nTPM)
- ONECUT3: (cancer enhanced, 15.3 nTPM)
- VWA2: (cancer enhanced, 6.4 nTPM)
- BCL2L15: (group enriched, 6.7 nTPM)
- NOSTRIN: (cancer enhanced, 9.9 nTPM)
- GUCY2C: (group enriched, 7.2 nTPM)
- LYPD5: (cancer enhanced, 10.5 nTPM)
- ANXA13 (annexin A13): (cancer enhanced, 33.6 nTPM)
- PDX1: (cancer enhanced, 6.1 nTPM)
- TEX11: (cancer enhanced, 1.6 nTPM)
- LIPC: (group enriched, 22.7 nTPM)
- HNF4A: (group enriched, 33.3 nTPM)
- UNC93A: (group enriched, 7.1 nTPM)
- FER1L6: (cancer enhanced, 1.5 nTPM)
- SLC35D3: (cancer enhanced, 3.5 nTPM)
- KIF19: (group enriched, 1.4 nTPM)
- DEFA6: (group enriched, 12.8 nTPM)
- TSPAN8: (cancer enhanced, 461.0 nTPM)
- CTSE: (group enriched, 110.7 nTPM)
- C2orf72: (cancer enhanced, 3.2 nTPM)
- CFTR: (cancer enhanced, 9.6 nTPM)
- FFAR2: (cancer enhanced, 1.9 nTPM)
- AQP2: (cancer enhanced, 1.2 nTPM)
- CLDN18: (cancer enhanced, 17.9 nTPM)
- TESC: (cancer enhanced, 89.6 nTPM)
- DAZL: (group enriched, 1.0 nTPM)
- TFF2: (group enriched, 75.2 nTPM)
- NR1I2: (cancer enhanced, 3.9 nTPM)
- MUC3A: (cancer enhanced, 3.8 nTPM)
- HNF1A: (cancer enhanced, 9.8 nTPM)
- SERPINA5: (cancer enhanced, 27.3 nTPM)
- SACK1E: (cancer enhanced, 9.9 nTPM)
- GPC3: (group enriched, 115.2 nTPM)
- VWA5B2: (cancer enhanced, 5.3 nTPM)
- MTTP: (group enriched, 5.1 nTPM)
- PLA2G2A: (cancer enhanced, 164.6 nTPM)
- EVX1 (even-skipped homeobox 1): (group enriched, 1.9 nTPM)
- SCGN: (group enriched, 8.1 nTPM)
- SULT1C3: (cancer enhanced, 3.3 nTPM)
- CYP4F2: (cancer enhanced, 1.2 nTPM)
- FGF10: (group enriched, 3.2 nTPM)
- VSIG1: (cancer enhanced, 9.2 nTPM)
- GATA4: (cancer enhanced, 15.0 nTPM)
- ERLN: (cancer enhanced, 9.2 nTPM)
- VCX3A: (cancer enhanced, 40.1 nTPM)
- KLK14: (cancer enhanced, 7.8 nTPM)
- EDAR: (cancer enhanced, 9.2 nTPM)
- SULT1E1: (cancer enhanced, 4.4 nTPM)
- CXCL17: (cancer enhanced, 8.7 nTPM)
- ERBB2: (group enriched, 199.3 nTPM)
- TCHHL1: (group enriched, 1.8 nTPM)
- TUBAL3: (cancer enhanced, 3.1 nTPM)
- SLC7A10: (cancer enhanced, 1.1 nTPM)
- UBXN10: (cancer enhanced, 3.1 nTPM)
- POU4F2 (POU class 4 homeobox 2): (cancer enhanced, 2.6 nTPM)
- KCNH6 (potassium voltage-gated channel subfamily H member 6): (cancer enhanced, 6.2 nTPM)
- SLC6A20: (group enriched, 10.7 nTPM)
- ASCL2: (group enriched, 17.0 nTPM)
- GJB1 (gap junction protein beta 1): (cancer enhanced, 43.3 nTPM)
- SFRP5: (cancer enhanced, 4.6 nTPM)
- FAM151A: (cancer enhanced, 2.6 nTPM)
- IGFBP1: (cancer enhanced, 38.2 nTPM)
- KRT40: (cancer enhanced, 4.8 nTPM)
- SERPINA4: (group enriched, 2.1 nTPM)
- GRIN3A: (cancer enhanced, 3.1 nTPM)
- OSR1: (cancer enhanced, 9.0 nTPM)
- TMEM176A: (cancer enhanced, 31.7 nTPM)
- PLA2G10: (cancer enhanced, 4.1 nTPM)
- CXorf49: (cancer enhanced, 3.7 nTPM)
- CCDC160: (cancer enhanced, 2.5 nTPM)
- TM4SF5: (cancer enhanced, 17.2 nTPM)
- FTHL17 (ferritin heavy chain like 17): (cancer enriched, 3.0 nTPM)
- REG1A: (group enriched, 52.0 nTPM)
- CCL15: (group enriched, 10.9 nTPM)
- ZDHHC11B: (cancer enhanced, 2.9 nTPM)
- PCK1: (group enriched, 3.9 nTPM)
- HP: (group enriched, 6.6 nTPM)
- HOATZ: (cancer enhanced, 5.2 nTPM)
- TPPP3: (cancer enhanced, 58.6 nTPM)
- RFPL4B (ret finger protein like 4B): (group enriched, 12.1 nTPM)
- MYBPC1: (group enriched, 6.1 nTPM)
- DAZ4: (cancer enhanced, 7.2 nTPM)
- VCX3B: (cancer enhanced, 8.9 nTPM)
- SLC44A4: (cancer enhanced, 10.1 nTPM)
- FUT6: (cancer enhanced, 4.4 nTPM)
- NPSR1: (group enriched, 9.9 nTPM)
- TM4SF4: (group enriched, 74.3 nTPM)
- CAPN8: (cancer enhanced, 30.1 nTPM)
- DQX1: (cancer enhanced, 2.5 nTPM)
- AGXT: (cancer enhanced, 1.7 nTPM)
- HEPACAM2: (group enriched, 10.1 nTPM)
- MUC17: (group enriched, 10.4 nTPM)
- OLFM4: (group enriched, 42.1 nTPM)
- FGL1: (group enriched, 14.9 nTPM)
- CHGB: (group enriched, 77.4 nTPM)
- C8G (complement C8 gamma chain): (group enriched, 6.2 nTPM)
- USH1C: (cancer enhanced, 40.3 nTPM)
- CEMIP: (cancer enhanced, 60.2 nTPM)
- SMIM31: (cancer enhanced, 6.1 nTPM)
- APOA1: (group enriched, 176.6 nTPM)
- CEACAM18 (CEA cell adhesion molecule 18): (cancer enhanced, 1.5 nTPM)
- CAPNS2: (group enriched, 4.9 nTPM)
- SMIM24: (group enriched, 35.6 nTPM)
- PRSS41: (cancer enhanced, 1.0 nTPM)
- SULT1C2: (cancer enhanced, 49.6 nTPM)
- LGALS4: (cancer enhanced, 203.9 nTPM)
- CYP2C18: (cancer enhanced, 13.3 nTPM)
- FGF4: (group enriched, 3.3 nTPM)
- PTPRO: (cancer enhanced, 5.9 nTPM)
- FOXA3: (cancer enhanced, 15.9 nTPM)
- SERPINC1: (group enriched, 1.6 nTPM)
- LGALS2: (cancer enhanced, 36.8 nTPM)
- CA6: (cancer enhanced, 4.3 nTPM)
- FGF20: (cancer enhanced, 17.9 nTPM)
- POF1B (POF1B actin binding protein): (cancer enhanced, 41.4 nTPM)
- MEP1A: (group enriched, 3.2 nTPM)
- REG4: (group enriched, 177.8 nTPM)
- BTNL8: (group enriched, 3.5 nTPM)
- CPA1: (cancer enhanced, 1.1 nTPM)
- LYZ: (cancer enhanced, 1810.2 nTPM)
- LRRC31: (group enriched, 2.4 nTPM)
- CYP2W1: (group enriched, 11.1 nTPM)
- C2CD4B: (cancer enhanced, 1.1 nTPM)
- GIPC2: (group enriched, 6.4 nTPM)
- DIO3 (iodothyronine deiodinase 3): (cancer enhanced, 8.1 nTPM)
- SRMS: (cancer enhanced, 8.7 nTPM)
- TMC5: (cancer enhanced, 35.0 nTPM)
- TMIGD1: (cancer enriched, 1.1 nTPM)
- ODAM: (cancer enhanced, 21.4 nTPM)
- GPD1 (glycerol-3-phosphate dehydrogenase 1): (cancer enhanced, 4.4 nTPM)
- CA5A (carbonic anhydrase 5A): (cancer enhanced, 1.6 nTPM)
- ANKRD40CL (ANKRD40 C-terminal like): (cancer enhanced, 9.1 nTPM)
- ANKS4B: (cancer enhanced, 3.3 nTPM)
- SLC7A9: (cancer enhanced, 1.4 nTPM)
- CREB3L3: (cancer enhanced, 8.0 nTPM)
- DUSP9: (group enriched, 21.2 nTPM)

Gene class: Elevated expression in Gastric cancer (cell line group)
